# autosomal recessive cutis laxa type IIC

Organism: Caenorhabditis elegans
Source: Alliance of Genome Resources disease annotations
Evidence codes: IEA electronic annotation

An autosomal recessive cutis laxa type II classic type characterized by cardiovascular involvement that has material basis in homozygous mutation in the ATP6V1E1 gene on chromosome 22q11.

Associated genes (1):
- vha-8 (V-type proton ATPase subunit E): implicated via orthology, IEA based on ATP6V1E1 (Hsa)

Identifier: DOID:0070140
Synonyms: ARCL2C; AUTOSOMAL RECESSIVE CUTIS LAXA TYPE 2C
Parent terms: is a autosomal recessive cutis laxa type II classic type
